Organism: Bos taurus
Source: Gene Ontology annotations
Aspect: molecular function
Further genes annotated only to more specific terms: 4007
Evidence codes: EXP inferred from experiment; IBA biological aspect of ancestor; IEA electronic annotation; ISS sequence or structural similarity

Genes annotated directly (4):
- AFP (alpha fetoprotein): enables, IBA
- ARRB1 (arrestin beta 1): enables, EXP PMID:11566136
- LOC100140503 (albumin superfamily member 1): enables, IBA
- YARS1 (tyrosyl-tRNA synthetase 1): enables, ISS (has input trans-resveratrol; occurs in nucleus; positively regulates protein poly-ADP-ribosylation)

Genes annotated directly: enables, IEA (32):
- A0A3Q1LGU7
- A0A3Q1NJC3
- A0AAA9SW44
- A0AAA9TPJ0
- A0ABI0NJM1
- A0ABI0P2S9
- BDA20 (major allergen BDA20)
- DCAF15 (DDB1 and CUL4 associated factor 15)
- F1N309
- LCN12 (lipocalin 12)
- LCN15 (lipocalin 15)
- LCN2 (lipocalin 2)
- LCN6 (lipocalin 6)
- LCN8 (lipocalin 8)
- LCN9 (lipocalin 9)
- LCNL1 (lipocalin like 1)
- LOC100295548 (epididymal-specific lipocalin-5)
- LOC100300091 (allergen Bos d 2)
- LOC101904044 (odorant-binding protein-like)
- LOC104969973 (odorant-binding protein-like)
- LOC511158 (lipocalin-1)
- LOC513329 (major allergen Equ c 1)
- LOC618559 (odorant-binding protein 2b)
- LOC783399 (major allergen Equ c 1-like)
- METTL17 (methyltransferase like 17)
- MGC151921 (odorant-binding protein-like)
- OBP (odorant-binding protein)
- OSBP (oxysterol binding protein)
- OSBP2 (oxysterol binding protein 2)
- P07435
- PAEP (progestagen-associated endometrial protein)
- PTGDS (prostaglandin D2 synthase)

GO term: small molecule binding
Binding to a small molecule, any low molecular weight, monomeric, non-encoded molecule.
Identifier: GO:0036094
Parent terms: is a binding
Child terms with annotated genes: acyl binding (2); selenium binding (3); oxygen binding (20); vitamin binding (109); ion binding (3856); organic acid binding (129); alcohol binding (61); hydroxyapatite binding (2); monosaccharide binding (49); quinone binding (15); quaternary ammonium group binding (24); metal cluster binding (54); carbon monoxide binding (2); nitric oxide binding (2); heterocyclic compound binding (1898)
